Organism: Homo sapiens
Source: Enrichr library lncHUB lncRNA Co-Expression
Set type: genes whose expression correlates most with the named gene across public RNA-seq samples
Resource: https://amp.pharm.mssm.edu/lnchub/

Genes (100):
- OTUB1 (OTU deubiquitinase, ubiquitin aldehyde binding 1)
- MRPL47 (mitochondrial ribosomal protein L47)
- RPL35 (ribosomal protein L35)
- PPP1R13L (protein phosphatase 1 regulatory subunit 13 like)
- GIPC1 (GIPC PDZ domain containing family member 1)
- VDAC2 (voltage dependent anion channel 2)
- PSMG3 (proteasome assembly chaperone 3)
- FAM89B (family with sequence similarity 89 member B)
- ARPC5L (actin related protein 2/3 complex subunit 5 like)
- S100A11 (S100 calcium binding protein A11)
- NXT1 (nuclear transport factor 2 like export factor 1)
- MAGOH (mago homolog, exon junction complex subunit)
- NUAK2 (NUAK family kinase 2)
- IGSF9 (immunoglobulin superfamily member 9)
- SFN (stratifin)
- CDCA4 (cell division cycle associated 4)
- PROM2 (prominin 2)
- RFC4 (replication factor C subunit 4)
- FPGS (folylpolyglutamate synthase)
- ANXA8L1 (annexin A8 like 1)
- ISY1 (ISY1 spliceosome associated protein)
- TRIM17 (tripartite motif containing 17)
- CEBPB (CCAAT enhancer binding protein beta)
- HRAS (HRas proto-oncogene, GTPase)
- SAMD1 (sterile alpha motif domain containing 1)
- MED27 (mediator complex subunit 27)
- ZDHHC12 (zDHHC palmitoyltransferase 12)
- BANF1 (barrier to autointegration nuclear assembly factor 1)
- HSPB1 (heat shock protein family B (small) member 1)
- C19orf33 (chromosome 19 open reading frame 33)
- WNT10A (Wnt family member 10A)
- TRIM29 (tripartite motif containing 29)
- RFXANK (regulatory factor X associated ankyrin containing protein)
- RPL39L (ribosomal protein L39 like)
- DUSP11 (dual specificity phosphatase 11)
- TNFAIP2 (TNF alpha induced protein 2)
- TK1 (thymidine kinase 1)
- TMEM265 (transmembrane protein 265)
- IAH1 (isoamyl acetate hydrolyzing esterase 1 (putative))
- KRT17 (keratin 17)
- PTTG1 (PTTG1 regulator of sister chromatid separation, securin)
- ARHGAP23 (Rho GTPase activating protein 23)
- KLK7 (kallikrein related peptidase 7)
- PPP1R14B (protein phosphatase 1 regulatory inhibitor subunit 14B)
- ALG1L1P (ALG1 like 1, pseudogene)
- CDKN2A (cyclin dependent kinase inhibitor 2A)
- CATSPERH (catsper channel auxiliary subunit eta)
- GJB5 (gap junction protein beta 5)
- S100A2 (S100 calcium binding protein A2)
- POLR2H (RNA polymerase II, I and III subunit H)
- RBM38 (RNA binding motif protein 38)
- ANXA8 (annexin A8)
- GNA15 (G protein subunit alpha 15)
- TMEM39B (transmembrane protein 39B)
- ZNRD2 (zinc ribbon domain containing 2)
- KLK8 (kallikrein related peptidase 8)
- CLMB (calcimembrin)
- RCE1 (Ras converting CAAX endopeptidase 1)
- BAK1 (BCL2 antagonist/killer 1)
- GPR87 (G protein-coupled receptor 87)
- TPRA1 (transmembrane protein adipocyte associated 1)
- RARG (retinoic acid receptor gamma)
- EPHA1 (EPH receptor A1)
- UBAC1 (UBA domain containing 1)
- RNF7 (ring finger protein 7)
- BBLN (bublin coiled coil protein)
- RAD9A (RAD9 checkpoint clamp component A)
- S1PR5 (sphingosine-1-phosphate receptor 5)
- ZNF503 (zinc finger protein 503)
- GJB3 (gap junction protein beta 3)
- PPIH (peptidylprolyl isomerase H)
- S100A16 (S100 calcium binding protein A16)
- CKS1B (CDC28 protein kinase regulatory subunit 1B)
- KCNK15 (potassium two pore domain channel subfamily K member 15)
- TIMMDC1 (translocase of inner mitochondrial membrane domain containing 1)
- RHOV (ras homolog family member V)
- LY6K (lymphocyte antigen 6 family member K)
- HS6ST1 (heparan sulfate 6-O-sulfotransferase 1)
- UBE2S (ubiquitin conjugating enzyme E2 S)
- H2AX (H2A.X variant histone)
- REEP4 (receptor accessory protein 4)
- MRPL11 (mitochondrial ribosomal protein L11)
- KCTD1 (potassium channel tetramerization domain containing 1)
- KLC3 (kinesin light chain 3)
- SLC10A3 (solute carrier family 10 member 3)
- FAM110A (family with sequence similarity 110 member A)
- IER5L (immediate early response 5 like)
- CDC20 (cell division cycle 20)
- ANKRD65 (ankyrin repeat domain 65)
- PRICKLE3 (prickle planar cell polarity protein 3)
- UBALD2 (UBA like domain containing 2)
- ASB6 (ankyrin repeat and SOCS box containing 6)
- CARD9 (caspase recruitment domain family member 9)
- SURF2 (surfeit 2)
- PEDS1 (plasmanylethanolamine desaturase 1)
- NR2C2AP (nuclear receptor 2C2 associated protein)
- BCL7C (BAF chromatin remodeling complex subunit BCL7C)
- SAC3D1 (SAC3 domain containing 1)
- KRT5 (keratin 5)
- PML (PML nuclear body scaffold)

Set: LINC01503
